Organism: Caenorhabditis elegans
Source: Alliance of Genome Resources curated wild-type expression

Genes expressed here (1):
- lin-12 (lin-12/Notch intracellular domain): (Nematoda Life Stage, in situ reporter) PMID:8647389

Structure: Z4.appappp hermaphrodite
Posterior epithelial sheath cell of proximal arms, have muscle fibers, and of pedigree Z4.appappp.
Identifier: WBbt:0004218
Parent terms: is a posterior epithelial sheath cell of proximal gonadal arms
